Gene set: Axon part
Species: Homo sapiens
Database: Enrichr library Jensen COMPARTMENTS
Set type: proteins located in a subcellular compartment
Resource: http://compartments.jensenlab.org/

Genes (208):
WDR81, KIF1B, PARD3, KCNA1, KCNAB1, AP2M1, GOT1, FKBP4, PRSS12, AP3M2, GRIK3, DAG1, OLFM1, PACSIN1, PDYN, ITGA2, SV2A, SLC18A2, CABP4, SYN1, RAB7A, AP3B1, KCNQ3, KIF1A, KCNA2,
ELK1, ADCYAP1, DPYSL2, PNOC, GLUL, RAB5A, PTCH1, FKBP1A, CLASP2, SERPINF1, AURKA, UCN3, NMU, PTPRN, OPRD1, FMR1, SPAST, SCN2A, KCNJ11, ROBO2, MYO1D, TUBB4A, SEPTIN5, MGARP, CALB1,
L1CAM, SPTBN4, OPA1, CNTN2, HNRNPR, GPM6A, SLC18A3, BLOC1S4, STX6, CDH8, TBC1D24, SYT1, AP3M1, BLOC1S1, DLG1, CNTNAP1, TIAM1, KIF3B, SLC18A1, PAFAH1B1, CHRM1, KCNH1, PTPRN2, NRCAM, UNC13B,
LRRK2, RAB21, ANK3, NTSR1, AP3S2, CALCA, NPFF, NRG1, SCN1B, NCMAP, FLRT3, SLC17A8, MYOC, OPHN1, NTRK2, DAGLA, UNC13C, CCK, HAP1, PVALB, NRXN1, AP3B2, GRIK5, CAMK2D, BOC,
UCN, DTNBP1, GRIA1, SPTBN1, AAK1, RTN4R, OXT, CRHBP, SYP, STXBP1, MBP, SPG7, KCNK2, GPER1, SNCA, SIRT2, SRI, CPLX1, AP3S1, ILK, DLG4, ADRA2C, KCNA6, DNM1, RAB3A,
NDEL1, SYNJ1, AP1S1, DLG2, TH, P2RX4, CALB2, SEPTIN6, TNFRSF1B, BLOC1S2, MAPK8IP1, TPX2, BLOC1S5, DGKI, BLOC1S6, VAMP1, HIF1A, STX3, SLC32A1, SNAPIN, EPHA4, GRIK2, APP, ERMN, SHTN1,
PENK, DNAJC5, KCNAB2, MAG, RANGAP1, CNTNAP2, RGS10, CAD, P2RX3, TRPV2, SYT7, KCNIP3, COBL, POLG, EPB41L3, NFASC, CHRM2, APBB1, BIN1, SRSF10, SLC1A2, SLC9A6, SYNGR1, MAPK8IP3, ATP6V0D1,
BLOC1S3, SCN8A, SPOCK1, TANC1, ANK1, CNGB1, OPRK1, KCNQ2, KIF4A, DAB2IP, SOD1, DRD2, EEA1, KIF5B, UNC13A, GHRH, GRIN1, KCNC4, PFN2, GNRH1, NAPA, TULP1, HCN3, RNF40, AP3D1,
CPLX2, CHRM3, PRKCZ, ADORA1, KIF13B, KCNC2, CRH, UCHL1
